GO term: postsynaptic specialization, intracellular component
Species: Mus musculus
Database: Gene Ontology annotations
Description: A network of proteins adjacent to the postsynaptic membrane. Its major components include the proteins that spatially and functionally organize neurotransmitter receptors in the adjacent membrane, such as anchoring and scaffolding molecules, signaling enzymes and cytoskeletal components.
Identifier: GO:0099091
Parent terms: is a intracellular membraneless organelle; part of postsynaptic specialization
Child terms with annotated genes: postsynaptic density, intracellular component (57)
Aspect: cellular component
Evidence codes: IDA direct assay; IEA electronic annotation; ISO sequence orthology

Genes annotated directly (3):
- Sipa1l3 (signal-induced proliferation-associated 1 like 3): is active in, ISO; IEA
- Zdhhc5 (zinc finger, DHHC domain containing 5): is active in, ISO; IEA
- Gphn (gephyrin): is active in, IDA (part of GABA-ergic synapse; part of olfactory bulb) PMID:19955355; ISO | located in, IEA

Genes annotated directly: is active in, ISO (8):
Lyn, Lck, Yes1, Nsf, Gabarap, Akap1, Src, Nos1

Further genes annotated to more specific terms (56):
Wwc1, Fyn, Gria1, Cit, Snx1, Baiap2, Cfl1, Syngap1, Fabp5, Dnm2, Tanc1, Shank3, Anks1b, Gapdhrt2, Akap5, Mmp9, Sipa1l2, Dlg3, Ctnnb1, Slc30a1, Psd, Dlgap2, Cdkl5, Grin2a, Bcr,
Nr3c1, Lin7b, Dicer1, Fam81a, Iqsec1, Sh3gl1, Tnik, Grip2, Nr3c2, Cask, Prr7, Gapdh, Tanc2, Dlg1, Sh3gl3, Ctnna2, Cabp1, Exoc4, Dlgap1, Ina, Iqsec2, Actn2, Gapdhrt, Arhgef2, Usp32,
Grin2b, Cript, Grid2ip, Abr, Ptk2b, Ctnnd1
